zetachain
Homo sapiens, Harmonizome dataset GeneRIF Biological Term Annotations

Set type: biological term
Association: gene-biological term associations from literature-supported statements describing functions of genes
Measurement: association by literature curation

Genes (8):
SLA, EFNA2, ANG, SPN, ICAM1, TLR9, FCER1G, CD247
